GO term: glycerolipid metabolic process
Species: Schizosaccharomyces pombe
Database: Gene Ontology annotations
Description: The chemical reactions and pathways involving glycerolipids, any lipid with a glycerol backbone. Diacylglycerol and phosphatidate are key lipid intermediates of glycerolipid biosynthesis.
Identifier: GO:0046486
Synonyms: glycerolipid metabolism
Parent terms: is a lipid metabolic process
Child terms with annotated genes: acylglycerol metabolic process (11); glycerophospholipid metabolic process (94); glycerolipid biosynthetic process (78); glycerolipid catabolic process (14)
Aspect: biological process
Evidence codes: IBA biological aspect of ancestor; IEA electronic annotation

Genes annotated directly (2):
- nte1 (lysophospholipase): involved in, IEA
- ice2 (family protein ICE2): involved in, IBA

Further genes annotated to more specific terms (101):
ale1, arg82, arv1, atg15, atg6, aur1, ayr1, ayr2, bbl1, cho1, cho2, cld1, crd1, cwh43, dga1, dpm1, dpm3, ect1, efr3, eki1, ept1, fab1, fig4, gaa1, gab1,
gde1, gep4, gpc1, gpi1, gpi10, gpi12, gpi13, gpi14, gpi15, gpi16, gpi17, gpi18, gpi2, gpi3, gpi7, gpi8, gup1, gwt1, inp53, ipk1, its3, its8, kcs1, lsb6, mgl1,
mlg1, mug84, ncs1, ned1, pbn1, pcy1, pga1, pga3, pgc1, pgs1, pik1, pik3, pis1, plb1, plb2, plb3, plb4, plb5, pld1, plh1, pps1, psd1, psd2, psd3, ptl1,
ptl2, ptl3, ptn1, ptp4, sac11, sac12, sct1, slc1, smp3, SPOM_SPAC227.19C, SPOM_SPAC57A10.08C, SPOM_SPAC630.12, SPOM_SPAPB1A10.07C, SPOM_SPBC1348.10C, SPOM_SPCC1450.15, stt4, syj1, syj2, tam41, ted1, tol1, vac14, vac7, vps38, vps66,
ymr1
